Organism: Rattus norvegicus
Source: Rat Genome Database disease ontology annotations
Evidence codes: ISO sequence orthology

Genes annotated directly (1):
- Trpa1 (transient receptor potential cation channel, subfamily A, member 1): treatment, ISO PMID:27126687

Disease: toluene 2,4-diisocyanate allergic asthma
A toluene meta-diisocyanate allergic asthma that has allergic trigger toluene 2,4-diisocyanate.
Identifier: DOID:0040104
Synonyms: TDI-induced asthma
Parent terms: is a toluene meta-diisocyanate allergic asthma
